Structure: brainstem and spinal white matter
Species: Danio rerio
Database: Alliance of Genome Resources curated wild-type expression
Description: CNS white matter that is part of the brain stem or spinal cord.
Identifier: ZFA:0000318
Synonyms: brain stem and spinal tract/commissure; brain stem/spinal tracts and commissures
Parent terms: is a white matter; part of brainstem
Child terms with annotated genes: tecto-bulbar tract (4); lateral longitudinal fasciculus (9); medial longitudinal fasciculus (57); ventral rhombencephalic commissure (2); ansulate commissure (2); bulbo-spinal tract (2); dorsal longitudinal fasciculus (2)
Aspect: zebrafish anatomy

Genes expressed here (1):
- nkx2.2a (NK2 homeobox 2a): (Hatching:Long-pec, RNA in situ) PMID:19737431; (Larval:Protruding-mouth, RNA in situ) PMID:19737431

Further genes annotated to more specific terms (67):
- abhd12 (abhydrolase domain containing 12, lysophospholipase)
- adcyap1a (adenylate cyclase activating polypeptide 1a)
- adra2a (adrenoceptor alpha 2A)
- alcama (activated leukocyte cell adhesion molecule a)
- angpt1 (angiopoietin 1)
- avpr1ab (arginine vasopressin receptor 1Ab)
- cabp7a (calcium binding protein 7a)
- cadm1a (cell adhesion molecule 1a)
- cadm1b (cell adhesion molecule 1b)
- cadm2a (cell adhesion molecule 2a)
- cadm2b (cell adhesion molecule 2b)
- cadm3 (cell adhesion molecule 3)
- cadm4 (cell adhesion molecule 4)
- celsr1b (cadherin EGF LAG seven-pass G-type receptor 1b)
- celsr3 (cadherin, EGF LAG seven-pass G-type receptor 3)
- cldnk (claudin k)
- cntn1a (contactin 1a)
- creb1a (cAMP responsive element binding protein 1a)
- csrp1a (cysteine and glycine rich protein 1a)
- dlg1a (discs large MAGUK scaffold protein 1a)
- dlg2 (discs large MAGUK scaffold protein 2)
- dlg4b (discs large MAGUK scaffold protein 4b)
- dpysl2b (dihydropyrimidinase like 2b)
- dpysl3 (dihydropyrimidinase like 3)
- dpysl4 (dihydropyrimidinase like 4)
- dpysl5a (dihydropyrimidinase like 5a)
- fignl1 (fidgetin like 1)
- ghsra (growth hormone secretagogue receptor a)
- ghsrb (growth hormone secretagogue receptor b)
- hoxa1a (homeobox A1a)
- id2a (inhibitor of DNA binding 2a)
- id3 (inhibitor of DNA binding 3)
- id4 (inhibitor of DNA binding 4)
- l1camb (L1 cell adhesion molecule, paralog b)
- mbpa (myelin basic protein a)
- mdga2a (MAM domain containing glycosylphosphatidylinositol anchor 2a)
- mir133b (microRNA 133b)
- mir34a (microRNA 34a)
- mpz (myelin protein zero)
- mt2 (metallothionein 2)
- mtbl (metallothionein-B-like)
- oprd1a (opioid receptor, delta 1a)
- oprd1b (opioid receptor, delta 1b)
- oprk1 (opioid receptor, kappa 1)
- oprm1 (opioid receptor, mu 1)
- pcdh18b (protocadherin 18b)
- pcdh1b (protocadherin 1b)
- pcdh7a (protocadherin 7a)
- pcdh7b (protocadherin 7b)
- ppp1r1b (protein phosphatase 1, regulatory (inhibitor) subunit 1B)
- prkcz (protein kinase C, zeta)
- prl2 (prolactin 2)
- rpe65b (retinoid isomerohydrolase RPE65 b)
- scn1ba (sodium channel, voltage-gated, type I, beta a)
- sema3aa (sema domain, immunoglobulin domain (Ig), short basic domain, secreted, (semaphorin) 3Aa)
- septin8a (septin 8a)
- septin8b (septin 8b)
- six3a (SIX homeobox 3a)
- syn1 (synapsin I)
- tac1 (tachykinin precursor 1)
- tacr1a (tachykinin receptor 1a)
- tacr1b (tachykinin receptor 1b)
- tanc2a (tetratricopeptide repeat, ankyrin repeat and coiled-coil containing 2a)
- tanc2b (tetratricopeptide repeat, ankyrin repeat and coiled-coil containing 2b)
- tbx18 (T-box transcription factor 18)
- ucn1 (urocortin 1)
- wdr81 (WD repeat domain 81)
